# ESX1-19796622 (part 2 of 3)

Organism: Mus musculus
Source: Enrichr library ESCAPE
Set type: gene sets from embryonic stem cell studies: binding targets, perturbation responses, interactions and screen hits
Resource: http://www.maayanlab.net/ESCAPE/

Up-regulated or higher, continued:
Nudt18, Nudt4, Numa1, Nup62cl, Nutf2, Nxf7, Nxnl2, Nxpe3, Nxpe4, Oacyl, Oaf, Oas1c, Oas1g, Oaz2, Obsl1, Ocm, Odad4, Ogfr, Olfml2b, Olfml3, Onecut2, Oplah, Opn3, Opn4, Oprl1,
Or10aa1, Or10ak11, Or12e10, Or13a24, Or13g1, Id3, Or1x2, Or2y13, Or2y14, Or2y1g, Or2y7, Or4f6, Or51k7, Or52e2, Or52n3, Or5g25, Or5w20, Or5w22, Or6d12, Or6n2, Or7e178, Orai3, Osbpl3, Osbpl7, Osbpl9,
Osgin1, Osmr, Ostf1, Otud7b, Oxa1l, Oxld1, P2rx4, P4ha3, Pacs2, Pacsin2, Pacsin3, Padi3, Pagr1a, Palld, Pantr1, Pag1, Papss2, Paqr4, Paqr6, Paqr7, Pard6b, Parm1, Parp12, Parp14, Parp3,
Parp4, Parp9, Patj, Pbld2, Pbx1, Pbx2, Pbxip1, Pcca, Pcdh12, Pcdh20, Pcdh7, Pcgf5, Pcolce, Pcp4l1, Pcyox1, Pde10a, Pde4a, Pde5a, Pde7b, Pde8a, Pdgfa, Pdgfb, Pdgfrb, Pdhx, Pdk4,
Pdlim1, Pdlim2, Pdlim7, Pdpn, Pdzk1, Pdzrn3, Pdzrn4, Pea15a, Pef1, Peg10, Peg12, Per3, Perp, Pex26, Pex6, Pfkfb1, Pfkfb4, Pfkm, Pgam2, Pgbd5, Pglyrp2, Phactr1, Phactr2, Phactr4, Phc2,
Pheta1, Phf1, Phf13, Phka1, Phka2, Phkg1, Phlda1, Phlda3, Phldb1, Phldb2, Phyhd1, Phykpl, Pierce1, Pierce2, Pigc, Pigh, Pigk, Pigp, Pigz, Pik3r1, Pik3r3, Pim1, Pink1, Pinlyp, Pip5kl1,
Pitpnm1, Pitx1, Pja1, Pja2, Pkd2l1, Pkmyt1, Pknox2, Pla2g12b, Pla2r1, Plac1, Plac8, Plau, Plaur, Plb1, Plcd1, Plcd3, Plcd4, Plcl2, Pld1, Pld2, Plec, Plekha2, Plekhb1, Plekhg2, Plekhg3,
Plekhg4, Plekhg6, Plekhh1, Plekhh3, Plekhm2, Plekhn1, Plekho1, Plet1, Plin2, Plin3, Plin5, Plod3, Plp1, Plpp3, Plpp5, Plpp6, Plpp7, Plscr3, Pltp, Plxdc1, Pm20d1, Pmepa1, Pmfbp1, Pmvk, Pnma8b,
Pnpla7, Pnrc1, Podn, Pofut4, Pold4, Poln, Polr2c, Ppbp, Ppfibp2, Ppil6, Ppip5k1, Ppm1l, Ppnr, Ppp1r12b, Ppp1r13b, Ppp1r13l, Ppp1r16a, Ppp1r16b, Ppp1r18, Ppp1r36, Ppp1r3b, Ppp1r3d, Ppp1r3f, Ppp2r2b, Ppp3cc,
Prag1, Pramel13, Pramel4, Prdm11, Prdm13, Preb, Prex1, Mbp, Prg4, Prickle3, Prkag1, Prkar1b, Prkd2, Prmt2, Prnd, Prnp, Proca1, Procr, Proser2, Prox1, Prph, Prr11, Prr15, Prr15l, Prr3,
Prr33, Prr5l, Prrg2, Prrg3, Prrx2, Prss23, Prss38, Prss40, Prss8, Cap1, Prtg, Psca, Psen2, Pskh1, Psma1, Psme1, Psme2, Psors1c2, Psrs2, Pter, Ptger3, Ptges, Ptgr2, Ptgr3, Ptgs2, Pth1r,
Ptms, Ptpdc1, Ptpn1, Ptpn14, Ptpn21, Ptpn6, Ptpn9, Ptpra, Ptprb, Ptprm, Pts, Pttg1, Pttg1ip, Pttg1ip2, Pvalb, Pwwp3b, Pxdc1, Pxdn, Pmp22, Pxn, Pxt1, Pxylp1, Pygb, Pygl, Pygo1,
Pyroxd2, Pyy, Qpct, Qrich2, Qsox1, Rab11a, Rab11fip1, Rab11fip5, Rab13, Rab15, Rab19, Rab20, Rab26, Rab32, Rab36, Rab37, Rab3b, Rab3il1, Rab42, Rab7b, Rab9b, Rabac1, Rabepk, Rad51d, Radil,
Raet1c, Raet1d, Rai1, Ralb, Ralgds, Rap1gap2, Rap1gapos, Rapgef1, Rarres2, Rasd1, Rasgef1a, Rasgrp4, Rasl10a, Rasl11b, Rasl2-9, Rassf1, Rassf10, Rassf3, Rassf8, Rbbp7, Rbks, Rbm20, Rbm47, Rbms1, Rbms2,
Rbp1, Rbpms, Rcan1, Rcan2, Rcbtb2, Rcsd1, Rec114, Rec8, Reep5, Reg3b, Rel, Rela, Relb, Rell1, Relt, Rem2, Renbp, Rep15, Retreg1, Retsat, Rexo2, Rexo5, Rffl, Rflna, Rflnb,
Rfx8, Rgcc, Rgma, Rgs11, Rgs14, Rgs3, Rgs5, Rgs7, Rgs9, Rhbdd2, Rhbdf1, Rhbdf2, Rhbdl3, Rhd, Rhob, Rhobtb1, Rhoc, Rhod, Rhog, Rhoq, Rhou, Rhox3a, Rhox4a, Rhox4c, Rhox4d,
Rhox4g, Rhox5, Rhox6, Rhox9, Rhpn2, Ribc2, Riiad1, Rilp, Rilpl2, Rin1, Rin2, Rin3, Ripk1, Ripk4, Ripor1, Rmdn1, Rnasel, Rnf103, Rnf11, Rnf128, Rnf135, Zfp36, Rnf144b, Rnf182, Rnf183,
Rnf19a, Rnf19b, Rnf213, Rnf215, Rnf222, Rnf223, Rnf43, Sag, Rnh1, Rnpep, Rnpepl1, Rock2, Rom1, Ropn1l, RP23-195K8.6, RP23-233B9.8, RP23-336F11.32, RP23-394O9.3, Rpl22, Rps27a, Rps6kl1, Rrad, Rras, Rras2, Rreb1,
Rsph10b, Rsph3a, Rsph9, Rtl8a, Rtl8c, Rtn4rl1, Rtp4, Rubcn, Rundc3a, Runx1, Rusc2, S100a1, S100a11, S100a13, S100a16, S100a3, S100a4, S100a6, S1pr2, S1pr5, Saa2, Saa3, Sack1e, Sack1f, Sack1g,
Samd14, Samd4, Saraf, Scand1, Scap, Scara3, Scarb1, Sccpdh, Scd1, Scd2, Scel, Scg5, Scn3b, Scnn1a, Scrn3, Sct, Scube1, Scube3, Sdc3, Sdc4, Sec14l4, Sel1l3, Selenbp1, Selenbp2, Selenon,
Selenop, Sema3b, Sema3f, Sema4c, Senp7, Sephs1, Serhl, Serinc2, Serinc3, Serp2, Serpinb6b, Spic, Serpinb9, Serpinb9b, Serpine1, Serping1, Serpinh1, Sertad1, Sertad2, Sertad3, Sertad4, Sesn1, Setd7, Sez6, Aig1,
Sfi1, Sfmbt2, Sfxn3, Sfxn4, Sfxn5, Sgce, Sgpl1, Sgsh, Sh2d3c, Sh3bgr, Sh3bgrl, Sh3bp1, Sh3bp4, Sh3bp5, Sh3d19, Sh3glb1, Sh3pxd2a, Sh3tc1, Shd, Shisa4, Shisa5, Shisa7, Shisal1, Shox2, Shroom1,
Shroom3, Shtn1, Sidt2, SIGLEC5, Siglecg, Sipa1l1, Sipa1l2, Sirt2, Slamf9, Slc11a1, Slc12a4, Slc15a2, Slc16a4, Slc16a5, Slc16a7, Slc16a9, Slc18b1, Slc19a3, Slc1a1, Slc22a13b, Slc22a15, Slc22a17, Slc22a21, Slc22a5, Slc22a7,
Slc25a18, Slc25a2, Slc25a20, Slc25a23, Slc25a24, Slc25a4, Slc25a43, Slc25a51, Slc25a53, Slc26a10, Slc26a11, Slc26a9, Slc27a3, Slc28a3, Slc2a5, Slc2a6, Slc30a2, Slc30a3, Slc30a6, Slc33a2, Slc35a2, Slc35c1, Slc35d2, Slc35e4, Slc35g2,
Slc37a2, Slc37a4, Sat2, Slc38a4, Slc38a7, Slc39a3, Slc39a4, Slc3a1, Slc40a1, Slc41a2, Slc41a3, Slc44a1, Slc44a3, Slc45a2, Slc45a3, Slc49a3, Slc4a2, Slc51a, Rft1, Slc52a3, Slc5a3, Slc5a5, Slc5a8, Slc67a1, Slc68a1,
Slc6a12, Slc6a13, Slc6a14, Slc6a3, Slc6a4, Slc6a7, Slc7a6, Slc7a8, Slc7a9, Slc8b1, Slc9a1, Slc9a7, Slco2a1, Slco2b1, Slfn10, Slfnl1, Slit2, Slu7, Smad3, Smad6, Smc2os, Smim1, Smim22, Smim24, Smim3,
Smim30, Smim33, Smim41, Smo, Smpd1, Smpdl3a, Smurf1, Smyd2, Snai1, Snai2, Snhg14, Snn, Snorc, Snord116, Snrk, Snx1, Snx15, Snx21, Snx29, Snx32, Snx33, Snx4, Snx7, Sorbs1, Sorbs3,
Sorcs2, Sorl1, Sost, Sowahb, Sox10, Sox17, Sox9, Spa17, Spaca3, Spaca6, Spaca9, Spag4, Spag9, Sparc, Sparcl1, Spata1, Spata2l, Spata31d1e, Spata6, Spats2l, Spcs1, Spdya, Spef1l, Speg, Spem1,
Spg11, Sphk1, Spib, Spin4, Spink11, Spint1, Spint5, Spmip11, Spmip6, Spns3, Spo11, Sppl2a, Spsb1, Spsb2, Sptan1, Sptb, Sptlc2, Spty2d1, Sqstm1, Src, Srd5a3, Add1, Srebf2, Srr, Srrm4,
Srrm4os, Srxn1, Ssbp3, Ssc4d, Ssc5d, Ssh1, Ssh3, Sspo, Ssu72, St14, St3gal1, St3gal2, St3gal5, St6galnac2, St6galnac4, St7, St7l, Stac3, Stag3, Stamos, Stap2, Stard13, Stard4, Stard8, Stat5b,
Stbd1, Steap3, Stil, Stk25, Stk33, Stk36, Stk4, Stmn4, Stmp1, Stom, Stra6, Stra6l, Stra8, Stradb, Stx11, Stx17, Stx1a, Stx2, Stx4a, Stx7, Stxbp5, Styxl1, Sult2b1, Sult5a1, Sun2,
Suox, Surf4, Susd3, Suv39h1, Svbp, Svop, Svopl, Syde1, Sync, Syne1, Syngr2, Synj1, Synpo, Synpo2l, Syt13, Sytl1, T, Tab1, Tacc2, Tacr2, Tacstd2, Taf7l, Tagln, Tagln2, Taok2,
Tap1, Tapbp, Tapbpl, Tax1bp3, TAZ, Tbc1d2, Tbc1d5, Tbc1d8, Tbc1d9b, Tbrg1, Tbx15, Tbx3, Tbx4, Tbx6, Tcaf1, Tceal5, Tceal9, Tcf19, Tcf25, Tcf7l2, Tchh, Tcim, Tcirg1, Tcn2, Tcp10c,
Tcp11, Tcpm1, Tcta, Tctn1, Tdrd7, Tdrp, Tead2, Tead3, Tead4, Tent5b, Terb1, Terf2ip, Tes, Tesk1, Tesl1, Tex101, Tex12, Tex13b, Tex15, Tex16, Tex2, Tex21, Tex26, Tex264, Tfap2c,
Tfcp2l1, Tff2, Tfr2, Tg, Tgfa, Tgfb1i1, Tgfb2, Tgfb3, Tgfbi, Tgfbr2, Tgfbr3, Tgm2, Tha1, Thap7, Thbd, Thbs1, Themis, Thnsl2, Thrsp, Tiam2, Ticam1, Tie1, Timp1, Timp3, Tinagl1,
Tjap1, Tlcd2, Tlcd3a, Tlcd5, Tle2, Tle5, Tle6, Tlm, Tln1, Tlx1, Tlx3, Tm2d3, Tm7sf2, Tm9sf3, Tmbim1, Tmc4, Tmco6, Tmed3, Tmem102, Tmem106a, Tmem106c, Tmem108, Tmem116, Tmem119, Tmem120a,
Tmem123, Tmem127, Tmem129, Tmem130, Tmem132e, Tmem134, Tmem140, Tmem144, Tmem14c, Tmem171, Tmem175, Tmem184a, Tmem184b, Tmem191, Tmem205, Tmem207, Tmem213, Tmem217, Tmem25, Tmem256, Tmem260, Tmem35a, Tmem37, Tmem38a, Tmem45b,
Tmem51, Tmem51os1, Tmem52, Tmem53, Tmem59, Tmem61, Tmem62, Tmem80, Tmem82, Tmem9, Tmem9b, Tmlhe, Tmod4, Tmprss2, Tmub1, Tnf, Tnfaip1, Tnfaip2, Tnfaip3, Tnfaip6, Tnfaip8, Tnfaip8l1, Tnfrsf12a, Tnfrsf13b, Tnfrsf13c,
Tnfrsf1a, Tnfrsf25, Tnfsf15, Tnfsf18, Tnip1, Tnnc1, Tnni2, Tnni3, Tnnt1, Tnnt2, Tnnt3, Tnrc18, Tns2, Tns4, Tob1, Tom1l2, Tor2a, Tor4a, Lcp1, Tpcn1, Tpd52, Tph1, Tpm2, Tpm3, Tpm4,
Tppp, Tppp3, Tprg1, Tpst2, Tradd, Traf3ip2, Trafd1, Tram1l1, Treml4, Trex1, Trib1, Trib3, Trim12c, Trim14, Trim15, Trim16, Trim34a, Trim47, Trim54, Trim61, Trim63, Trim7, Triobp, Trip6, Trmt2b,
Trmt9b, Trnp1, Trp53i13, Trp53inp2, Trp63, Trpc4ap, Trpm6, Trpv4, Tsc22d1, Tsc22d3, Tsc22d4, Tsen34, Tsen54, Tshb, Tshz1, Tslrn1, Tspan14, Tspan9, Tspo, Tspyl1, Ttc12, Ttc28, Ttc39a, Ttc9b, Ttll10,
Ttll11, Ttll3, Ttpal, Ttyh2, Tuba1a, Tuba8, Tubb2a, Tubb6, Tubd1, Tuft1, Tulp4, Tut7, Txndc12, Txndc15, Txndc2, Txnip, Txnrd1, Txnrd2, Uap1l1, Uba7, Ubald2, Ube2h, Ube2j1, Ube2l6, Ube2q2l,
Ube2r2, Ube2u, Ubr4, Ubtd1, Ubxn4, Ucn2, Uevld, Ufd1, Ufsp2, Ugdh, Ugt1a5, Uhmk1, Ulbp1, Ulk2, Unc13d, Unc5b, Unc5cl, Urgcp, Uroc1, Usp17la, Usp2, Usp25, Usp3, Usp30, Usp43,
Usp46, Usp47, Uvssa, Vamp5, Vamp8, Vangl1, Vax1, Vax2, Vcl, Vcp, Vdr, Vezf1, Vgf, Vgll3, Vgll4, Vim, Vmac, Vnn1, Vps26c, Vps37b, Vps37c, Vps37d, Vsir, Vsx2, Vtcn1,
Vwa5a, Wbp1l, Wbp2, Wdr1, Wdr45, Wdr5b, Wdr72, Wdr81, Wdr91, Wdr93, Wfdc1, Wfdc10, Wfdc2, Wfdc3, Wfikkn1, Wfikkn2, Whamm, Wipi1, Wls, Wnk1, Wnk2, Wnk4, Wnt10a, Wnt10b, Wnt11,
Wnt16, Wnt2b, Wnt3, Wnt3a, Wnt4, Wnt5b, Wnt6, Wnt7a, Wnt7b, Wnt8a, Wnt9a, Wscd2, Wwc2, Wwtr1, Xpnpep2, Xpr1, Xylb, Yaf2, Yipf4, Ypel5, Zbtb10, Zbtb11os1, Zbtb4, Zbtb42, Zbtb44,
Zbtb5, Zbtb7b, Zbtb7c, Zc3h12a, Zc3h7a, Zc3hav1, Zc3hav1l, Zcchc18, Zdhhc19, Zdhhc7, Zfand3, Zfand4, Zfp169, Zfp185, Zfp202, Zfp251, Zfp282, Zfp316, Zfp318, Zfp319, Zfp334, Zfp36l3, Zfp398, Zfp456, Zfp467,
Zfp469, Zfp523, Zfp641, Zfp672, Zfp703, Zfp704, Zfp706, Zfp747l1, Zfp750, Zfp768, Zfp777, Zfp784, Zfp787, Zfp862-ps, Zfp865, Zfp944, Zfp974, Zfp998, Zfpm1, Zfyve19, Zkscan3, Zmat1, Zmym6, Zmynd10, Zmynd8,
Znhit6, Znrf1, Zp2, Zpbp2, Zscan29, Zswim4, Zswim8, Zwint, Zyg11a, Zyx

Down-regulated or lower (2711):
0610005C13Rik, 0610039H22Rik, 1110002L01Rik, 1110032F04Rik, 1500004F05Rik, 1700001F09Rik, 1700003E24Rik, 1700010N08Rik, 1700016D02Rik, 1700017M07Rik, 1700019A02Rik, 1700019M22Rik, 1700020N01Rik, 1700023G08Rik, 1700024B18Rik, 1700024G13Rik, 1700028E11Rik, 1700030C10Rik, 1700042O10Rik, 1700045I19RIK, 1700048B10Rik, 1700049E17Rik1, 1700063D05Rik, 1700063H04Rik, 1700072H12Rik,
1700097N02Rik, 1700101G07RIK, 1700109G15Rik, 1700121N20Rik, 1810007D17Rik, 1810014B01Rik, 1810062G17Rik, 2010204K13Rik, 2210409E12Rik, 2210418O10Rik, 2310001H17Rik, 2310008N11Rik, 2310040G24Rik, 2310043M15Rik, 2310067E19Rik, 2410002F23Rik, 2410004I01Rik, 2410080I02Rik, 2410137M14Rik, 2410152P15Rik, 2500002B13Rik, 2610021A01Rik, 2610300M13Rik, 2610318N02Rik, 2610528J11Rik,
2810403G07Rik, 2810408B13Rik, 2810459M11Rik, 3110001I22RIK, 3732407C23Rik, 3830612M24, 4632415L05Rik, 4633402D09Rik, 4732490B19Rik, 4930405J17Rik, 4930405N21Rik, 4930412F09Rik, 4930421P05Rik, 4930428D20Rik, 4930429B21Rik, 4930432E11Rik, 4930433N12Rik, 4930449E01Rik, 4930453H23Rik, 4930453N24Rik, 4930458A03Rik, 4930461L14Rik, 4930486L24Rik, 4930502C15Rik, 4930503E14Rik,
4930503L19Rik, 4930515G16Rik, 4930519D14Rik, 4930519F16Rik, 4930532I03Rik, 4930544F09Rik, 4930550L05Rik, 4930555A03Rik, 4930578G10Rik, 4930578N18Rik, 4930591A17Rik, 4930597A21Rik, 4931432E15Rik, 4931440P22Rik, 4932412D23Rik, 4932429P19Rik, 4933408N05Rik, 4933422A05Rik, 4933432G23Rik, 4933433G19Rik, 4933435F18Rik, 5031410I06Rik, 5033404E19Rik, 5033426E14Rik, 5230400M03Rik,
5330413P13Rik, 5430402P08Rik, 5430421B17, 5430431A17Rik, 5430440L12Rik, Grp, 5730405O15Rik, 5730408K05Rik, 5730510P18Rik, 5830428M24Rik, 6430503K07Rik, 6430553K19Rik, 6720422M22Rik, 6720467L15RIK, 6720468P15Rik, 7630403G23Rik, 8430426J06Rik, 8430430B14Rik, 9030201C23Rik, 9030417H13Rik, 9130008F23Rik, 9130024F11Rik, 9130230N09Rik, 9130401L11Rik, 9230009I02Rik,
9330118A15Rik, 9330132A10Rik, 9330133O14Rik, 9330159F19Rik, 9330159M07Rik, 9330162G02Rik, 9330199F22Rik, 9430019C24Rik, 9430024C03Rik, 9430037G07Rik, 9430041J12Rik, 9430069I07Rik, 9430078K24Rik, 9430079G20Rik, 9430085M18Rik, 9530020O07Rik, 9530091C08Rik, 9630014M24Rik, 9630017O17, 9930014A18Rik, A130078K24Rik, A230045G11Rik, A230055J12RIK, A230083N12Rik, A2m,
A330023F24Rik, A430010J10Rik, A430090L17Rik, A530040E14Rik, A630001G21Rik, A630001O12Rik, A630012P03Rik, A630034I12Rik, A630089N07Rik, A730045E13Rik, A730060N03Rik, A830018L16Rik, A830049F12Rik, A830073O21Rik, A930017M01Rik, A930024E05Rik, AA408296, AA414992, AA987161, Aadac, Aadacl2, Aadat, Loricrin, Aass, AB010352, Abca1,
Abca13, Abca6, Abcb1a, Abcb5, Dcc, Abcg2, Ablim3, Abo, ABP1, Acacb, Accsl, Acoxl, Acsbg2, Acsl1, Acsm1, Actl7b, Actn3, Actr3b, Actr6, Adam23, Adam25, Adam34, Adam4, Adamts17, Adamts19,
Adamtsl1, Adap1, Adcyap1r1, Adgra3, Adgrb1, Adgrb3, Adgrd1, Adgrf5, Adgrg4, Adgrl1, Adgrl2, Adgrl3, Adh4, Adh7, Adipoq, Adipor1, Adk, Adora2b, Adra2a, AF067063, Aff3, Aff4, Agk, Agtr1a, Agxt,
Ahr, Ahsg, AI427809, AI467606, AI504432, AI747699, AI854517, Aire, Ak7, Akap11, Akap14, Akap17b, Akap19, Akr1b1, Akr1b8, Akr1c12, Akr1c13, Akr1c18, Akr1c19, Akr1c21, Aldh18a1, Aldh1a2, Aldoart2, Alg11, Alg13,
Alk, Alkal1, Alms1, Alox15, Alox5, Alpk3, Alx1, Alyreffm14, Amd2, Amer2, Amer3, Amhr2, Ang2, Angptl4, Angptl8, Ankrd22, Ankrd24, Ankrd35, Ankrd68, Anks1b, Ano2, Antxr1, Anxa10, Aoah, Apln,
Aplp1, Apob, Apobec3, Apod, Apol6, Apol7b, Apol7e, Apom, Aqr, Arfgef3, Arg2, Arhgap19, Arhgef26, Arhgef3, Arhgef38, Arhgef9, Arid4a, Arid5b, Ark2c, Ark2n, Arl14ep, Arl4a, Arl4d, Arl5b, Armcx1,
Arnt2, Arxes1, Arxes2, Asb17os, Asb4, Ascl1, Asgr2, Asic1, Aspa, Asprv1, Aspscr1, Asxl1, Atad1, Atcay, Atf1, Atf5, Atf7ip, Atg9a, Atg9b, Atl1, Atp11c, Atp13a4, Atp1a4, Atp4a, Atp6v0a4,
Atp8a2, Atxn3, Atxn7l3, AU015791, AU018797, AU018829, AU020206, Auts2, Avpi1, AW011956, Awat2, AY358078, AY761184, B130006D01Rik, B230209E15Rik, B3galt1, B4galnt4, B830004H01Rik, B830012L14Rik, B930036G03Rik, B930042K01Rik, Bag4, Bag6, Bahcc1, Bambi,
Bambi-ps1, Baz1a, BC002059, BC003267, BC017612, BC018101, BC020535, BC024479, BC027231, BC032203, BC033916, BC049349, BC052688, BC055324, BC057079, BC058420, BC061237, BC063263, BC066135, BC085271, Bcat2, Bcl11a, Bcl2a1c, Bcl6b, Bdh2,
Bdnf, Bdp1, Bfsp1, Bhlhe22, Bhlhe23, Bicd1, Bicdl2, Blnk, Bltp3b, Bmal1, Bmerb1, Bmpr1b, Bnc2, Bnip3, Bnipl, Bod1l, Bpifb4, Braf-rs1, Brinp2, Brsk1, Brsk2, Btla, Btnl9, Bzw2, C030013E06Rik,
C1ql1, C1qtnf9, C230012O17Rik, C230040D14, C230088H06Rik, C330002G04Rik, C330004M20Rik, C330004P14Rik, C330020E22Rik, C330022C24Rik, C430039J16Rik, C6, C77370, C77681, C78283, C79407, C81436, C81452, C86695, C8a, Ca12, Ca14, Ca2, Ca3, Caap1,
Cabp4, Cabs1, Cachd1, Hpca, Cacna1s, Cacna2d1, Cacnb2, Cacng4, Cacng6, Cacybp, Calb2, Calcoco2, Calcr, Calml4, Camk1d, Camk2b, Camk4, Camkv, Capn3, Caprin2, Caps2, Capsl, Cpb2, Card11, Carnmt1,
Cars1, Casp4, Cass4, Castor2, Catsperb, Catsperz, Cavin4, Cbr3, Cc2d2a, Ccdc110, Ccdc116, Ccdc125, Ccdc138, Ccdc14, Ccdc166, Ccdc169, Ccdc177, Ccdc194, Ccdc30, Ccdc40, Ccdc70, Ccdc85a, Ccdc85b, Cckbr, Ccnb1ip1,
Ccnc, Ccnd1, Ccne1, Ccno, Ccnt2, Ccser1, Cd163, Cd1d1, Cd1d2, Cd200r2, Cd207, Cd209f, Cd38, Cd3e, Cd53, Cd6, Cd80, Cd96, Cdc37l1, Cdc42ep3, Cdc42ep5, Cdc73, Cdca7l, Cdh15, Cdh17,
Cdh2, Cdh9, Cdhr1, Cdk2ap1, Cdk6, Cdkl5, Cdr2, Cdrt4, Cds2, Cdv3, Cdyl, Cdyl2, Ceacam1, Ceacam2, Ceacam20, Ceacam5, Cecr2, Celf4, Celf5, Cemip2, Cend1, Cenpv, Cep135, Cep295, Cep76,
Ces5a, Cfap100, Cfap144, Cfap206, Cfap43, Cfap57, Cftr, Chac1, Chchd10, Chchd2l2, Chd1, Chd5, Chd9, Chek2, Chic1, Chil3, Chordc1, Chrd, Chrdl1, Chrm3, Chrna9, Chst7, Chtf8, Ciapin1, Ciart,
Cimap3, Cirbp, Ckap4, Clca1, CLCA4, Clca4a, Clcn2, Clcnkb, Cldn20, Cldn25, Cldn34c1, Clec2d, Clec2e, Clmb, Clmp, Clps, Clstn3, Clvs2, Cmklr2, Cnksr3, Cnnm1, Cnpy1, Cntn5, Cntnap3, Coa6,
Cobl, Coch, Col14a1, Colec12, Colq, Cops3, Coq3, Cox7b2, Coxfa4l2, Cped1, Cphx1, Cplx1, Cpne5, Cpox, Cps1, Cpsf4, Cpsf4l, Cpxm2, Crabp1, Cracd, Crct1, Creb3l1, Crhbp, Crhr2, Cripto,
Crisp1, Crispld1, Crmp1, Crnde, Crocc2, Crtac1, Crxos, Cry1, Crygb, Csf2rb, Csmd2, Csrp2, Cst13, Cst7, Csta1, Ctbp2, Cthrc1, Ctse, Ctsm, Ctsw, Ctxn3, Ctxnd2, Cubn, Cul5, Cwf19l2,
Cxcl5, Cyb5r1, Cyb5r2, Cyb5rl, Cyct, Cylc1, Cyp11a1, Cyp26b1, Cyp27b1, Cyp2a4, Cyp2b10, Cyp2b19, Cyp2b23, Cyp2b9, Cyp2c29, Cyp2c40, Cyp2c54, Cyp2c55, Cyp2j13, Cyp3a13, Cyp4x1, Cypt12, CYPT8, CYPT9, Cyria,
Cysltr1, Cysltr2, Cytl1, Cyyr1, D030068K23Rik, D10627, D13Ertd42e, D16Ertd472e, D230016O17, D230017M19Rik, D2Ertd168e, D2Ertd554e, D430041D05Rik, D5Ertd605e, D630023F18Rik, D630039A03Rik, D6Ertd160e, D730003K21Rik, D830016O14Rik, D930032P07Rik, D930046H04Rik, D930048N14Rik, Dab1, Dach2, Dancr

Study: PMID:19796622
